NAD+ metabolic process
Mus musculus, Gene Ontology annotations

The chemical reactions and pathways involving nicotinamide adenine dinucleotide (NAD+), a coenzyme that interconverts with its reduced form, NADH, in many redox and catabolic reactions.

Identifier: GO:0019674
Synonyms: NAD (oxidized) metabolic process; NAD (oxidized) metabolism; NAD metabolic process; NAD metabolism; nicotinamide adenine dinucleotide metabolic process; nicotinamide adenine dinucleotide metabolism
Parent terms: is a purine nucleotide metabolic process; is a nicotinamide nucleotide metabolic process
Child terms with annotated genes: glycerol-3-phosphate shuttle (3); NADP+ biosynthetic process (5); NAD+ biosynthetic process (18); NAD+ catabolic process (7); malate-aspartate shuttle (10)
Aspect: biological process
Evidence codes: IBA biological aspect of ancestor; IEA electronic annotation; IMP mutant phenotype; ISO sequence orthology; ISS sequence or structural similarity

Genes annotated directly (11):
- Gpd1 (glycerol-3-phosphate dehydrogenase 1 (soluble)): involved in, IEA
- Gpd1l (glycerol-3-phosphate dehydrogenase 1-like): acts upstream of or within, IMP PMID:19745168 | involved in, IEA; ISO
- Kmo (kynurenine 3-monooxygenase): involved in, ISS; ISO; IEA
- Ldhb (lactate dehydrogenase B): involved in, ISO; IEA
- Mdh1 (malate dehydrogenase 1, NAD (soluble)): involved in, ISO; IEA
- Mdh1b (malate dehydrogenase 1B, NAD (soluble)): involved in, IBA
- Me1 (malic enzyme 1, NADP(+)-dependent, cytosolic): involved in, IEA; ISO
- Nadk (NAD kinase): involved in, IEA
- Nadk2 (NAD kinase 2, mitochondrial): involved in, IEA; ISS; IBA; ISO
- Pcx (pyruvate carboxylase): involved in, ISO
- Vcp (valosin containing protein): involved in, IEA; ISO

Further genes annotated to more specific terms (37):
- Sarm1 (sterile alpha and HEAT/Armadillo motif containing 1)
- Slc25a22 (solute carrier family 25 (mitochondrial carrier, glutamate), member 22)
- Naprt (nicotinate phosphoribosyltransferase)
- Pnp (purine-nucleoside phosphorylase)
- Ido1 (indoleamine 2,3-dioxygenase 1)
- Idh2 (isocitrate dehydrogenase 2 (NADP+), mitochondrial)
- Mdh2 (malate dehydrogenase 2, NAD (mitochondrial))
- Ido2 (indoleamine 2,3-dioxygenase 2)
- Afmid (arylformamidase)
- Parp14 (poly (ADP-ribose) polymerase family, member 14)
- Slc25a12 (solute carrier family 25 (mitochondrial carrier, Aralar), member 12)
- Qprt (quinolinate phosphoribosyltransferase)
- G6pdx (glucose-6-phosphate dehydrogenase X-linked)
- Slc25a18 (solute carrier family 25 (mitochondrial carrier), member 18)
- Gpd2 (glycerol phosphate dehydrogenase 2, mitochondrial)
- Nadsyn1 (NAD synthetase 1)
- Nmnat2 (nicotinamide nucleotide adenylyltransferase 2)
- Nmnat3 (nicotinamide nucleotide adenylyltransferase 3)
- Nudt12 (nudix hydrolase 12)
- Slc25a13 (solute carrier family 25 (mitochondrial carrier, adenine nucleotide translocator), member 13)
- Aspdh (aspartate dehydrogenase domain containing)
- Nnmt (nicotinamide N-methyltransferase)
- Nudt17 (nudix hydrolase 17)
- Got1 (glutamic-oxaloacetic transaminase 1, soluble)
- Nmrk1 (nicotinamide riboside kinase 1)
- Slc25a11 (solute carrier family 25 (mitochondrial carrier oxoglutarate carrier), member 11)
- Haao (3-hydroxyanthranilate 3,4-dioxygenase)
- Slc1a3 (solute carrier family 1 (glial high affinity glutamate transporter), member 3)
- Slc25a51 (solute carrier family 25, member 51)
- Nmnat1 (nicotinamide nucleotide adenylyltransferase 1)
- Kynu (kynureninase)
- Slc37a2 (solute carrier family 37 (glycerol-3-phosphate transporter), member 2)
- Aox1 (aldehyde oxidase 1)
- Nampt (nicotinamide phosphoribosyltransferase)
- Art2b (ADP-ribosyltransferase 2b)
- Got2 (glutamatic-oxaloacetic transaminase 2, mitochondrial)
- Nmrk2 (nicotinamide riboside kinase 2)
